# increased horizontal stereotypic behavior

Organism: Mus musculus
Source: Mouse Genome Informatics, Mammalian Phenotype annotations of single-gene genotypes

increase in the frequency of bursts of horizontal crossings (greater than one per second) in a time period

Genes whose perturbation gives this phenotype (2):
- Zdhhc17 (zinc finger, DHHC domain containing 17): Zdhhc17<Gt(RRJ233)Byg>/Zdhhc17<Gt(RRJ233)Byg> PMID:21775500
- Syngap1 (synaptic Ras GTPase activating protein 1 homolog (rat)): Syngap1<tm1Rlh>/Syngap1<+> PMID:19145222

Identifier: MP:0009848
Parent terms: is a increased stereotypic behavior
